# PHPT1

Organism: Homo sapiens
Source: Harmonizome dataset Pathway Commons Protein-Protein Interactions
Set type: interacting protein
Association: protein-protein associations from low-throughput or high-throughput protein-protein interaction data
Measurement: association by data aggregation

phosphohistidine phosphatase 1. This gene encodes an enzyme that catalyzes the reversible dephosphorylation of histidine residues in proteins. It may be involved in the dephosphorylation of G-beta and ATP citrate lyase and in negatively regulating CD4 T lymphocytes by dephosphorylation and inhibition of KCa3.1 channels. Alternative splicing results in multiple transcript variants. [provided by RefSeq, Dec 2013] (NCBI Entrez Gene Database, 29085)

Genes (13):
ATXN1 ATXN1L DNMT3L HNF4A IGBP1 KCNN4 PPP1R16A PSME1 PTMS RANBP3 TINF2 TRAF6 UBC

Link: http://www.ncbi.nlm.nih.gov/gene/29085
